# dihydrofolate reductase activity

Organism: Schizosaccharomyces pombe
Source: Gene Ontology annotations
Aspect: molecular function
Evidence codes: IBA biological aspect of ancestor; IEA electronic annotation; IGI genetic interaction

Catalysis of the reaction: 5,6,7,8-tetrahydrofolate + NADP+ = 7,8-dihydrofolate + NADPH + H+.

Genes annotated directly (1):
- dfr1 (dihydrofolate reductase/ lysophospholipase fusion protein Dfr1): enables, IGI with UniProtKB:P07807 PMID:8088538; IEA; IBA

Identifier: GO:0004146
Synonyms: dihydrofolate reduction
Parent terms: is a oxidoreductase activity, acting on the CH-NH group of donors, NAD or NADP as acceptor
